Organism: Rattus norvegicus
Source: Gene Ontology annotations
Aspect: cellular component
Evidence codes: IBA biological aspect of ancestor; IDA direct assay; IEA electronic annotation; ISO sequence orthology; ISS sequence or structural similarity

Genes annotated directly (15):
- Abcb6 (ATP binding cassette subfamily B member 6): located in, ISS; IEA; ISO
- Cd47 (Cd47 molecule): is active in, IBA | located in, ISO
- Cd63 (Cd63 molecule): located in, IDA (produced by mesenchymal stem cell) PMID:25590961; IEA; ISO
- Cd9 (CD9 molecule): located in, IDA (produced by mesenchymal stem cell) PMID:25590961; IEA; ISO
- Gprc5c (G protein-coupled receptor, class C, group 5, member C): is active in, IBA
- Gprc5d (G protein-coupled receptor, class C, group 5, member D): is active in, IBA
- Haus8l2 (HAUS augmin-like complex, subunit 8 like 2): located in, IEA
- LOC100909977 (leukocyte surface antigen CD47-like): is active in, IBA
- Mir19a (microRNA 19a): located in, IDA (produced by mesenchymal stem cell) PMID:25590961
- Mir21 (microRNA 21): located in, IDA (produced by fibroblast of cardiac tissue) PMID:24743145; ISO
- Myoc (myocilin): located in, ISS
- Park7 (Parkinsonism associated deglycase): located in, ISS
- Pdcd6ip (programmed cell death 6 interacting protein): located in, ISS; IEA; ISO
- Rbmxl1 (Rbmx like 1): located in, ISS
- Tmem98 (transmembrane protein 98): located in, ISS; IEA; ISO

Genes annotated directly: located in, ISO (138):
H2ac12, H2ac18, Actg1, H2ac25, Scnn1b, Anxa2, Mir20a, Hist1h3b, Hspd1, H2ac21, Mir30c2, Mir10b, Hist2h2aa2, Mirlet7f-1os, Kif12, Slc9a3, Cd274, Egf, Mir20b, Bag6, Mirlet7f2, Scnn1a, Mir671, Mir146a, Mir16-2,
Mir451a, Mir30d, Anpep, Hist1h2af, Hist1h2ah, Gprc5b, Mir24-2, Mir29b2, Sdcbp, Slc12a3, H2bc27, LOC100910554, H2bcl2, Lamp2, Serpine1, Hist1h2bq, Icam1, H2bc18, H2ac20, Mirlet7a-2, Mir29b1, Acy1, Sri, H3c10, Cd81,
Tsg101, Hist1h2bo, Mir26b, Hist1h2al1, Mir193b, Serpina5, Bhmt, Mir22, H4c14, Slc12a1, H2bc14, H2ac10, H2ac1, Mir27b, Mir23a, Aldoa, Fn1, Mir423, Clic1, Mir29a, Mir223, Rbmx, Mir125a, H2bc8, Dicer1,
Hist1h2ac, Aoc1, Ago2, Mir145, Mir125b1, H2ax, Mir24-1, Ace, Ca4, Mir26a1, H4c1, Mir342, Scnn1g, Mir27a, H2aj, Aqp2, Mir106b, H2ac4, H4cl1, Ahnak, Mir17, H2bcl1, Mir30c1, Mir34a, Mir122,
Mir125b2, Rab4a, Ide, hist1h2ail2, Mir29b-3, Sord, Podxl, H2bc12, Mir106a, H3c1, Ist1, Mirlet7f-1, Muc1, Serpinb3, H2ac23, Hist1h2ao, H2bc6, Mirlet7c-1, Mir208a, Mir195, H2bc3, Actg1l1, Mir328, Mirlet7b, Mirlet7a1,
H4c8, Hist1h2ai, Alb, Cd86, Mir143, Hist1h2an, Vasn, Mirlet7c-2, Krt13, Hspa4, H2bc21, Cubn, H2bc12l1

Genes annotated directly: located in, IEA; ISO (22):
Nsun2 Rap2b Pkd1 Naglu Faslg Prom1 Rab11a Snx18 Pmel Aqp1 Itga2b Adam15 Rab5b Xpnpep2 Tfrc Slc26a4 Pkhd1 Slc2a4 Plaa Epcip Hspa8 Qsox1

Genes annotated directly: located in, ISS; ISO (6):
Apoe, Hnrnpa2b1, Anxa1, Gars1, Asah2, Ybx1

Shown not to apply (2):
- Canx (calnexin): located in, ISO
- Arrdc1 (arrestin domain containing 1): located in, ISO

GO term: extracellular exosome
A vesicle that is released into the extracellular region by fusion of the limiting endosomal membrane of a multivesicular body with the plasma membrane. Extracellular exosomes, also simply called exosomes, have a diameter of about 40-100 nm.
Identifier: GO:0070062
Synonyms: exosome; extracellular vesicular exosome
Parent terms: is a extracellular vesicle
